Organism: Sus scrofa
Source: Gene Ontology annotations
Aspect: molecular function
Evidence codes: IBA biological aspect of ancestor; IEA electronic annotation

Genes annotated directly (3):
- APOE (apolipoprotein E): enables, IEA
- LRPAP1 (LDL receptor related protein associated protein 1): enables, IBA; IEA
- PCSK9 (proprotein convertase subtilisin/kexin type 9): enables, IEA

GO term: very-low-density lipoprotein particle receptor binding
Binding to a very-low-density lipoprotein receptor.
Identifier: GO:0070326
Synonyms: very-low-density lipoprotein receptor binding; VLDL receptor binding; VLDLR binding
Parent terms: is a lipoprotein particle receptor binding
